# RAB43

Organism: Homo sapiens
Source: miEAA, miRTarBase mature

microRNAs (35):
hsa-miR-122-5p, hsa-miR-1287-5p, hsa-miR-1324, hsa-miR-1470, hsa-miR-211-3p, hsa-miR-3135b, hsa-miR-3136-3p, hsa-miR-328-3p, hsa-miR-3907, hsa-miR-3909, hsa-miR-3912-5p, hsa-miR-4257, hsa-miR-4436a, hsa-miR-4469, hsa-miR-4524b-3p, hsa-miR-4633-3p, hsa-miR-4667-3p, hsa-miR-4685-5p, hsa-miR-4700-3p, hsa-miR-4716-5p, hsa-miR-4786-3p, hsa-miR-5000-3p, hsa-miR-504-3p, hsa-miR-6500-5p, hsa-miR-6749-3p,
hsa-miR-6779-3p, hsa-miR-6837-5p, hsa-miR-6852-3p, hsa-miR-6874-5p, hsa-miR-6880-5p, hsa-miR-7113-5p, hsa-miR-7155-3p, hsa-miR-7843-3p, hsa-miR-7845-5p, hsa-miR-7976
